Sumf2
Mus musculus, miEAA, miRTarBase mature

microRNAs (19):
mmu-miR-1188-5p, mmu-miR-125b-2-3p, mmu-miR-139-5p, mmu-miR-1955-5p, mmu-miR-199a-5p, mmu-miR-24-3p, mmu-miR-26a-5p, mmu-miR-26b-5p, mmu-miR-3106-5p, mmu-miR-369-3p, mmu-miR-374b-5p, mmu-miR-3961, mmu-miR-466b-3p, mmu-miR-466c-3p, mmu-miR-466p-3p, mmu-miR-5124a, mmu-miR-546, mmu-miR-710, mmu-miR-9-5p
